decreased brain blood flow rate
Mus musculus, Mouse Genome Informatics, Mammalian Phenotype annotations of single-gene genotypes

reduced rate of blood flow in the blood vessels supplying the brain

Identifier: MP:0031180
Synonyms: reduced brain blood flow rate
Parent terms: is a abnormal brain blood flow rate

Genes whose perturbation gives this phenotype (1):
- Ptgs1 (prostaglandin-endoperoxide synthase 1): Ptgs1<tm1Unc>/Ptgs1<tm1Unc> PMID:11282894
